# BAGE5

Organism: Homo sapiens
Source: miEAA, miRTarBase mature

microRNAs (6):
hsa-miR-17-5p, hsa-miR-106b-5p, hsa-miR-93-5p, hsa-miR-20b-5p, hsa-miR-20a-5p, hsa-miR-519d-3p
